ACETYLCHOLINE
Homo sapiens, DGIdb

Targets (6):
- ACE (angiotensin I converting enzyme): PharmGKB
- CHRM1 (cholinergic receptor muscarinic 1): agonist; GuideToPharmacology
- CHRM2 (cholinergic receptor muscarinic 2): agonist; GuideToPharmacology
- CHRM3 (cholinergic receptor muscarinic 3): agonist; GuideToPharmacology
- CHRM4 (cholinergic receptor muscarinic 4): agonist; GuideToPharmacology
- CHRM5 (cholinergic receptor muscarinic 5): agonist; GuideToPharmacology
